Disease: Caudal regression syndrome
Species: Homo sapiens
Database: Orphanet rare diseases and associated genes
Description: A rare congenital malformation of the lower spinal segments characterized by a high truncated conus with either aplasia or hypoplasia of the sacrum and lumbar spine. Coexisting malformations of gastrointestinal, genitourinary, skeletal, nervous system are commonly described.
Identifier: ORPHA:3027
Parent terms: is a Caudal regression-sirenomelia spectrum; is a Closed spinal dysraphism; is a Malformation of the neurenteric canal, spinal cord and column; is a Syndromic renal or urinary tract malformation

Associated genes (2):
- FUZ (fuzzy planar cell polarity protein): disease-causing germline mutation(s), PMID:21840926
- VANGL1 (VANGL planar cell polarity protein 1): major susceptibility factor, PMID:17409324
